# negative regulation of protein localization to nucleus (GO:1900181)

Organism: Homo sapiens
Source: miEAA, GO Annotations indirect mature

microRNAs (506):
hsa-miR-6500-5p, hsa-miR-155-5p, hsa-miR-101-3p, hsa-miR-4267, hsa-miR-25-3p, hsa-miR-548o-3p, hsa-miR-4726-5p, hsa-miR-29b-3p, hsa-miR-3691-3p, hsa-miR-4279, hsa-miR-4645-5p, hsa-miR-6739-5p, hsa-miR-1297, hsa-miR-548u, hsa-miR-369-3p, hsa-miR-10b-5p, hsa-miR-491-5p, hsa-miR-545-5p, hsa-miR-548az-5p, hsa-miR-4330, hsa-miR-98-5p, hsa-miR-1256, hsa-miR-513a-3p, hsa-miR-4265, hsa-miR-223-3p,
hsa-miR-27a-3p, hsa-miR-1246, hsa-miR-6875-5p, hsa-miR-6738-5p, hsa-miR-1321, hsa-miR-203a-3p, hsa-miR-4648, hsa-miR-1294, hsa-miR-765, hsa-miR-17-5p, hsa-miR-339-5p, hsa-miR-601, hsa-miR-320a-3p, hsa-miR-2392, hsa-miR-548m, hsa-miR-7703, hsa-miR-193b-3p, hsa-miR-202-3p, hsa-miR-5692c, hsa-miR-4668-5p, hsa-miR-488-3p, hsa-miR-106b-5p, hsa-miR-2681-5p, hsa-miR-3157-5p, hsa-miR-2467-3p,
hsa-miR-32-5p, hsa-miR-7162-3p, hsa-miR-3609, hsa-miR-6773-3p, hsa-let-7f-5p, hsa-miR-892a, hsa-miR-6079, hsa-miR-6763-5p, hsa-miR-4737, hsa-miR-558, hsa-miR-5683, hsa-miR-3942-5p, hsa-miR-6077, hsa-miR-6872-3p, hsa-miR-107, hsa-miR-181c-5p, hsa-miR-548aa, hsa-miR-5190, hsa-miR-149-3p, hsa-miR-6769b-5p, hsa-miR-3163, hsa-miR-216a-3p, hsa-miR-26a-1-3p, hsa-miR-95-5p, hsa-miR-154-5p,
hsa-miR-6771-3p, hsa-miR-92b-3p, hsa-let-7g-5p, hsa-miR-877-3p, hsa-miR-548h-3p, hsa-miR-6766-5p, hsa-miR-4480, hsa-miR-665, hsa-miR-658, hsa-miR-98-3p, hsa-miR-4784, hsa-miR-3973, hsa-miR-4789-5p, hsa-miR-490-5p, hsa-miR-5688, hsa-miR-5187-5p, hsa-miR-99a-5p, hsa-miR-6083, hsa-miR-4722-5p, hsa-miR-766-3p, hsa-miR-500a-3p, hsa-miR-5739, hsa-miR-22-3p, hsa-miR-615-3p, hsa-miR-335-3p,
hsa-miR-6834-5p, hsa-miR-208b-5p, hsa-miR-4468, hsa-miR-181b-5p, hsa-miR-409-5p, hsa-miR-373-3p, hsa-miR-409-3p, hsa-miR-3943, hsa-miR-1273h-5p, hsa-miR-759, hsa-miR-651-3p, hsa-miR-1233-5p, hsa-miR-1228-3p, hsa-miR-4697-3p, hsa-miR-4323, hsa-miR-3662, hsa-miR-548p, hsa-miR-4644, hsa-miR-6785-5p, hsa-miR-132-3p, hsa-miR-8063, hsa-miR-27b-5p, hsa-miR-4728-5p, hsa-miR-548av-5p, hsa-miR-6838-5p,
hsa-miR-495-3p, hsa-miR-423-5p, hsa-let-7c-5p, hsa-miR-6134, hsa-miR-93-5p, hsa-miR-548bb-3p, hsa-miR-144-3p, hsa-miR-612, hsa-miR-125b-5p, hsa-miR-6847-5p, hsa-miR-346, hsa-miR-193a-5p, hsa-let-7f-2-3p, hsa-miR-4722-3p, hsa-miR-3187-5p, hsa-miR-4654, hsa-miR-5586-5p, hsa-miR-30e-3p, hsa-miR-548d-3p, hsa-miR-638, hsa-miR-6129, hsa-miR-4322, hsa-miR-3689a-3p, hsa-miR-4510, hsa-miR-6825-5p,
hsa-miR-4434, hsa-miR-934, hsa-miR-6780a-5p, hsa-miR-373-5p, hsa-miR-6727-3p, hsa-miR-99b-5p, hsa-miR-3160-3p, hsa-miR-122-3p, hsa-miR-5582-3p, hsa-miR-3681-3p, hsa-miR-587, hsa-miR-548ba, hsa-miR-3153, hsa-miR-4296, hsa-miR-4519, hsa-miR-7854-3p, hsa-miR-562, hsa-miR-6779-5p, hsa-miR-6510-5p, hsa-miR-5708, hsa-miR-483-3p, hsa-miR-1910-5p, hsa-miR-425-5p, hsa-miR-92a-2-5p, hsa-miR-218-5p,
hsa-miR-26a-5p, hsa-miR-5581-5p, hsa-miR-1182, hsa-miR-4659a-3p, hsa-miR-5692b, hsa-miR-199a-5p, hsa-miR-548ac, hsa-miR-208a-5p, hsa-miR-1265, hsa-miR-6893-5p, hsa-miR-6720-5p, hsa-miR-766-5p, hsa-miR-4703-5p, hsa-miR-6847-3p, hsa-miR-570-5p, hsa-miR-3123, hsa-miR-510-3p, hsa-miR-296-3p, hsa-miR-3659, hsa-miR-3190-5p, hsa-miR-6778-5p, hsa-miR-503-3p, hsa-let-7a-3p, hsa-miR-4769-5p, hsa-miR-6130,
hsa-miR-6770-5p, hsa-miR-4650-3p, hsa-miR-5582-5p, hsa-miR-363-3p, hsa-miR-3202, hsa-miR-4663, hsa-miR-4280, hsa-miR-4297, hsa-miR-4684-5p, hsa-miR-1225-5p, hsa-miR-8077, hsa-miR-6715b-5p, hsa-miR-92a-3p, hsa-miR-424-5p, hsa-miR-508-5p, hsa-miR-224-3p, hsa-miR-6867-5p, hsa-miR-548z, hsa-miR-548t-5p, hsa-miR-3175, hsa-miR-6512-3p, hsa-miR-7106-5p, hsa-miR-6787-3p, hsa-miR-1236-5p, hsa-miR-511-3p,
hsa-miR-3614-3p, hsa-miR-5703, hsa-miR-1185-1-3p, hsa-let-7d-5p, hsa-miR-4436b-5p, hsa-miR-6878-5p, hsa-miR-767-5p, hsa-miR-455-3p, hsa-miR-128-3p, hsa-miR-4325, hsa-miR-30b-3p, hsa-miR-93-3p, hsa-miR-802, hsa-miR-22-5p, hsa-miR-340-3p, hsa-miR-6883-5p, hsa-miR-329-3p, hsa-miR-5692a, hsa-miR-199a-3p, hsa-miR-374c-3p, hsa-miR-5697, hsa-miR-29a-3p, hsa-miR-6744-5p, hsa-miR-494-3p, hsa-miR-4756-5p,
hsa-miR-4689, hsa-miR-3150a-3p, hsa-miR-654-5p, hsa-miR-519d-3p, hsa-miR-3166, hsa-miR-591, hsa-miR-9-5p, hsa-miR-6086, hsa-miR-212-3p, hsa-miR-224-5p, hsa-miR-4649-3p, hsa-miR-34b-3p, hsa-miR-1-3p, hsa-miR-548t-3p, hsa-miR-6516-5p, hsa-miR-548ai, hsa-miR-20a-5p, hsa-miR-769-5p, hsa-miR-4478, hsa-miR-607, hsa-miR-367-3p, hsa-miR-7160-5p, hsa-miR-4447, hsa-miR-1185-2-3p, hsa-miR-134-3p,
hsa-miR-4695-5p, hsa-miR-6514-3p, hsa-miR-526b-3p, hsa-miR-5010-3p, hsa-miR-374b-5p, hsa-miR-6801-5p, hsa-miR-6811-3p, hsa-miR-1972, hsa-miR-513b-5p, hsa-miR-1255a, hsa-miR-1914-3p, hsa-miR-6840-3p, hsa-miR-650, hsa-miR-4768-3p, hsa-miR-4500, hsa-miR-4458, hsa-miR-4709-5p, hsa-miR-1976, hsa-miR-574-5p, hsa-miR-223-5p, hsa-miR-20b-5p, hsa-miR-5189-5p, hsa-miR-378a-3p, hsa-miR-5194, hsa-miR-29a-5p,
hsa-miR-6823-5p, hsa-miR-520c-3p, hsa-miR-4793-3p, hsa-miR-6756-5p, hsa-miR-129-1-3p, hsa-miR-6807-5p, hsa-miR-769-3p, hsa-miR-6133, hsa-miR-6880-5p, hsa-let-7f-1-3p, hsa-miR-1278, hsa-miR-5693, hsa-miR-513c-3p, hsa-miR-484, hsa-miR-3689b-3p, hsa-miR-616-5p, hsa-miR-6499-3p, hsa-miR-4659b-3p, hsa-miR-6511a-5p, hsa-miR-4698, hsa-miR-4739, hsa-miR-3150b-3p, hsa-miR-214-5p, hsa-miR-362-3p, hsa-miR-6758-5p,
hsa-miR-548k, hsa-miR-190a-3p, hsa-miR-372-3p, hsa-miR-661, hsa-miR-541-3p, hsa-miR-17-3p, hsa-miR-6753-5p, hsa-miR-383-3p, hsa-miR-7151-5p, hsa-miR-6828-5p, hsa-miR-4318, hsa-miR-4472, hsa-miR-8062, hsa-miR-1827, hsa-miR-3188, hsa-miR-15b-5p, hsa-miR-19b-3p, hsa-miR-193a-3p, hsa-miR-6769a-3p, hsa-miR-6874-5p, hsa-miR-7977, hsa-miR-6127, hsa-miR-15a-5p, hsa-miR-676-5p, hsa-miR-944,
hsa-miR-744-5p, hsa-miR-4633-3p, hsa-miR-106a-5p, hsa-miR-2681-3p, hsa-miR-33a-3p, hsa-miR-3942-3p, hsa-miR-5584-5p, hsa-miR-3612, hsa-miR-205-3p, hsa-miR-100-5p, hsa-miR-4751, hsa-miR-4755-3p, hsa-miR-24-3p, hsa-miR-493-3p, hsa-miR-4475, hsa-miR-4673, hsa-miR-3929, hsa-miR-939-5p, hsa-miR-215-3p, hsa-miR-30a-3p, hsa-miR-19a-3p, hsa-miR-182-5p, hsa-miR-1323, hsa-miR-4765, hsa-miR-4465,
hsa-miR-3121-3p, hsa-miR-4284, hsa-let-7b-3p, hsa-miR-6759-5p, hsa-miR-6721-5p, hsa-miR-6860, hsa-miR-6858-5p, hsa-miR-183-5p, hsa-miR-3915, hsa-miR-6742-5p, hsa-miR-6731-5p, hsa-miR-1292-3p, hsa-miR-3689c, hsa-miR-1343-5p, hsa-miR-522-3p, hsa-miR-548ag, hsa-miR-30d-3p, hsa-miR-5581-3p, hsa-miR-6808-5p, hsa-miR-195-5p, hsa-miR-6733-5p, hsa-miR-196b-5p, hsa-miR-1178-5p, hsa-miR-219b-3p, hsa-miR-8054,
hsa-miR-1285-3p, hsa-miR-1252-3p, hsa-miR-1229-5p, hsa-miR-8085, hsa-miR-6728-5p, hsa-miR-3605-3p, hsa-miR-16-5p, hsa-miR-940, hsa-miR-125b-2-3p, hsa-miR-500a-5p, hsa-miR-1229-3p, hsa-miR-7846-3p, hsa-miR-8064, hsa-miR-1910-3p, hsa-miR-4516, hsa-miR-381-5p, hsa-miR-4537, hsa-miR-3689d, hsa-miR-3189-5p, hsa-miR-6873-5p, hsa-let-7i-5p, hsa-miR-3928-3p, hsa-miR-99b-3p, hsa-miR-1277-5p, hsa-miR-6799-5p,
hsa-miR-3606-3p, hsa-miR-6856-5p, hsa-miR-6796-5p, hsa-miR-548c-3p, hsa-miR-374a-5p, hsa-miR-877-5p, hsa-miR-6851-5p, hsa-miR-7161-5p, hsa-miR-125a-5p, hsa-miR-497-5p, hsa-miR-3126-5p, hsa-miR-21-5p, hsa-miR-26b-5p, hsa-miR-6892-5p, hsa-miR-4457, hsa-miR-6760-5p, hsa-miR-4533, hsa-miR-590-3p, hsa-miR-30a-5p, hsa-miR-103a-3p, hsa-miR-4640-5p, hsa-miR-4693-5p, hsa-miR-5011-5p, hsa-miR-410-3p, hsa-miR-96-5p,
hsa-miR-1276, hsa-miR-423-3p, hsa-miR-6790-5p, hsa-miR-653-5p, hsa-miR-8485, hsa-miR-6734-5p, hsa-miR-671-5p, hsa-miR-6081, hsa-miR-210-3p, hsa-miR-4269, hsa-miR-548ah-5p, hsa-miR-302f, hsa-miR-377-5p, hsa-miR-4799-5p, hsa-miR-548ap-3p, hsa-miR-377-3p, hsa-miR-185-5p, hsa-miR-3184-5p, hsa-miR-4762-5p, hsa-let-7a-5p, hsa-miR-4306, hsa-miR-3151-5p, hsa-miR-627-3p, hsa-miR-7850-5p, hsa-miR-4658,
hsa-miR-375-3p, hsa-let-7e-5p, hsa-miR-4643, hsa-miR-3127-5p, hsa-miR-3065-3p, hsa-miR-4282, hsa-miR-3192-5p, hsa-miR-7114-5p, hsa-miR-31-5p, hsa-miR-3675-3p, hsa-miR-6849-3p, hsa-miR-496, hsa-miR-3926, hsa-miR-1255b-5p, hsa-miR-2113, hsa-miR-335-5p, hsa-miR-3605-5p, hsa-miR-135b-3p, hsa-miR-4796-3p, hsa-miR-548s, hsa-miR-6068, hsa-miR-4257, hsa-miR-6747-3p, hsa-miR-501-5p, hsa-miR-942-5p,
hsa-miR-371b-5p, hsa-miR-6895-5p, hsa-let-7b-5p, hsa-miR-939-3p, hsa-miR-4733-5p, hsa-miR-6875-3p
